Organism: Rattus norvegicus
Source: Alliance of Genome Resources disease annotations
Evidence codes: IEA electronic annotation

Associated genes (1):
- Msh2 (mutS homolog 2): implicated via orthology, IEA based on MSH2 (Hsa)

Disease: Lynch syndrome 1
A Lynch syndrome that has material basis in heterozygous mutations in the MSH2 gene on chromosome 2p21-p16.
Identifier: DOID:0070271
Synonyms: COCA 1; COCA1; Colon cancer, familial nonpolyposis, type 1; FCC1; hereditary non-polyposis colon cancer type 1; hereditary nonpolyposis colorectal cancer, type 1
Parent terms: is a Lynch syndrome
